Organism: Saccharomyces cerevisiae S288C
Source: Gene Ontology annotations
Aspect: biological process
Evidence codes: IMP mutant phenotype

Genes annotated directly (1):
- ITT1 (RBR-type E3 ubiquitin transferase): involved in, IMP PMID:37951215

GO term: protein K6-linked ubiquitination
A protein ubiquitination process in which a polymer of ubiquitin, formed by linkages between lysine residues at position 6 of the ubiquitin monomers, is added to a protein. K6-linked ubiquitination is involved in DNA repair.
Identifier: GO:0085020
Synonyms: protein K6-linked polyubiquitination
Parent terms: is a protein polyubiquitination
